Organism: Arabidopsis thaliana
Source: Gene Ontology annotations
Aspect: molecular function
Evidence codes: IEA electronic annotation

Genes annotated directly (1):
- AT5G24680: enables, IEA

Further genes annotated to more specific terms (100):
AT5G47310, UBP23, AT4G17486, HUB2, UBP7, AT5G60190, UBC1, AT2G38025, UCH3, AT1G50670, AT1G43690, UBP4, AT1G80690, HUB1, AT3G47890, UBP1, UBP9, AT1G65165, UBP3, UBP13, AT3G54130, AT1G65120, AT5G23540, OTLD1, UBP17,
AT3G47910, AT5G61940, UBP22, ULP1B, AT5G67170, OTS2, AT3G48480, AMSH1, AT2G27630, AT4G22350, AT2G27650, UBP10, UBP15, UBP14, UCH2, AMSH3, UBP6, AT3G02070, ULP1D, AT1G09730, CSN5A, AT2G39320, UBP27, ULP1A, AT3G22260,
UBP8, AMSH2, AT4G22960, JOSL, AT1G65200, UBP11, UCH1, AT4G33620, AT5G03330, AT4G22410, UBP5, AT1G52450, UBC2, AT5G61950, CSN5B, AT2G25190, AT1G65130, UBP18, UBP2, UBP26, AT4G25680, AT3G57810, AT5G45570, AT4G25660, AT4G22285,
AT3G62940, AT4G08430, TIF3H1, AT4G11860, AT1G65170, UBP19, AT5G58575, AT3G48380, UBP21, EIF2, AT1G65140, BRCC36B, UBP12, AT5G51530, AT1G65110, AT5G04250, AT3G27100, AT1G52430, UBP24, BRCC36A, ESD4, UBP25, UBP16, AT1G28120, UBP20

GO term: ubiquitin-like protein peptidase activity
An isopeptidase activity that cleaves ubiquitin or ubiquitin-like proteins (ULP; e.g. ATG8, ISG15, NEDD8, SUMO) from target proteins.
Identifier: GO:0019783
Synonyms: small conjugating protein-specific isopeptidase activity; small conjugating protein-specific protease activity; ubiquitin-like hydrolase activity; ubiquitin-like protein-specific isopeptidase activity; ubiquitin-like protein-specific protease activity; ubiquitinyl-like hydrolase activity
Parent terms: is a peptidase activity
Child terms with annotated genes: deSUMOylase activity (8); deNEDDylase activity (3); ubiquitin-like protein-specific endopeptidase activity (6); deUFMylase activity (1); deubiquitinase activity (88)
